abnormal circulating interferon-alpha level
Mus musculus (genes given as human orthologs), Harmonizome dataset MPO Gene-Phenotype Associations

anomaly in the amount in the blood of one of the type I interferons produced by peripheral blood leukocytes or lymphoblastoid cells that has antiviral activity and activates natural killer cells and B cells (Mammalian Phenotype Ontology, MP_0008549)

Link: http://www.informatics.jax.org/searches/Phat.cgi?id=MP:0008549
Set type: phenotype
Association: gene-phenotype associations from phenotyping studies of knockout mice
Measurement: association by various assays depending on phenotype

Genes (12):
- ADAR (adenosine deaminase RNA specific)
- MAVS (mitochondrial antiviral signaling protein)
- PRF1 (perforin 1)
- IFNB1 (interferon beta 1)
- FLT3 (fms related receptor tyrosine kinase 3)
- TLR7 (toll like receptor 7)
- STING1 (stimulator of interferon response cGAMP interactor 1)
- GPR183 (G protein-coupled receptor 183)
- PACSIN1 (protein kinase C and casein kinase substrate in neurons 1)
- USP21 (ubiquitin specific peptidase 21)
- RSAD2 (radical S-adenosyl methionine domain containing 2)
- CGAS (cyclic GMP-AMP synthase)
